Organism: Mus musculus
Source: Mouse Genome Informatics, Mammalian Phenotype annotations of single-gene genotypes

Genes whose perturbation gives this phenotype (1):
- Rbm20 (RNA binding motif protein 20): Rbm20<em3Wguo>/Rbm20<+> PMID:35041844

Further genes annotated to more specific terms (3):
Cox6a2, Ttn, Xirp2

Phenotype: abnormal diastolic filling velocity
anomaly in the rate of fluid inflow to the heart during diastole compared to controls; usually measured in the left ventricle; altered filling velocity often contributes to various cardiovascular disorders
Identifier: MP:0004009
Parent terms: is a abnormal blood circulation
Child terms with annotated genes: decreased diastolic filling velocity (3)
